positive regulation of cytokine production involved in inflammatory response
Homo sapiens, Harmonizome dataset GO Biological Process Annotations

Any process that activates or increases the frequency, rate or extent of cytokine production involved in inflammatory response. (Gene Ontology, GO_1900017)

Link: http://amigo.geneontology.org/amigo/term/GO:1900017
Set type: biological process
Association: gene-biological process associations from curated gene annotations
Measurement: association by literature curation

Genes (8):
- IL17RC (interleukin 17 receptor C)
- ANKRD42 (ankyrin repeat domain 42)
- IL17B (interleukin 17B)
- IL17A (interleukin 17A)
- NOD2 (nucleotide binding oligomerization domain containing 2)
- IL17C (interleukin 17C)
- IL17F (interleukin 17F)
- IL17RA (interleukin 17 receptor A)
